Organism: Homo sapiens
Source: Enrichr library Rummagene kinases
Set type: gene sets mined from supplementary tables of open-access papers
Resource: https://rummagene.com/

Genes (25):
BRDT C2 DES EEF2K ELAVL4 EMILIN1 FCN1 FCN2 HCN1 IFFO1 MEDAG MS4A1 NCOA5 OLFML1 PCDHAC2 PFN1 PLD4 RAB9B SFTPA1 SFTPA2 SIPA1L2 SPEM1 VSIG4 WDFY4 ZNF250

Gene set: PMC10363146-41598 2023 38681 MOESM1 ESM.pdf-451-ACVRL1 ACVRL1
Study: PMC10363146
